Disease: AIDS-Related Complex
Species: Rattus norvegicus
Database: Rat Genome Database disease ontology annotations
Description: A prodromal phase of infection with the human immunodeficiency virus (HIV). Laboratory criteria separating AIDS-related complex (ARC) from AIDS include elevated or hyperactive B-cell humoral immune responses, compared to depressed or normal antibody reactivity in AIDS; follicular or mixed hyperplasia in ARC lymph nodes, leading to lymphocyte degeneration and depletion more typical of AIDS; evolving succession of histopathological lesions such as localization of Kaposi's sarcoma, signaling the transition to the full-blown AIDS.
Identifier: DOID:9003393
Synonyms: ARC; Lymphadenopathy Syndrome
Parent terms: is a acquired immunodeficiency syndrome
Evidence codes: ISO sequence orthology

Genes annotated directly (1):
- Klrk1 (killer cell lectin like receptor K1): treatment, ISO PMID:23018378
